# CXCL1

Organism: Homo sapiens
Source: Harmonizome dataset Pathway Commons Protein-Protein Interactions
Set type: interacting protein
Association: protein-protein associations from low-throughput or high-throughput protein-protein interaction data
Measurement: association by data aggregation

chemokine (C-X-C motif) ligand 1 (melanoma growth stimulating activity, alpha). This antimicrobial gene encodes a member of the CXC subfamily of chemokines. The encoded protein is a secreted growth factor that signals through the G-protein coupled receptor, CXC receptor 2. This protein plays a role in inflammation and as a chemoattractant for neutrophils. Aberrant expression of this protein is associated with the growth and progression of certain tumors. A naturally occurring processed form of this protein has increased chemotactic activity. Alternate splicing results in coding and non-coding variants of this gene. A pseudogene of this gene is found on chromosome 4. [provided by RefSeq, Sep 2014] (NCBI Entrez Gene Database, 2919)

Genes (5):
HIPK2, CXCR1, MMP9, ONECUT1, CXCR2

Link: http://www.ncbi.nlm.nih.gov/gene/2919
